GO term: basolateral part of cell
Species: Macaca mulatta
Database: Gene Ontology annotations
Description: The region of a cell situated by the cell sides which interface adjacent cells and near the base. Often used in reference to animal polarized epithelial cells.
Identifier: GO:1990794
Parent terms: is a cellular anatomical structure; part of basal part of cell; part of lateral part of cell
Aspect: cellular component
Evidence codes: IEA electronic annotation

Genes annotated directly (2):
- KCNE3 (potassium voltage-gated channel subfamily E regulatory subunit 3): is active in, IEA
- KCNQ1 (potassium voltage-gated channel subfamily Q member 1): is active in, IEA
